Organism: Gallus gallus
Source: Gene Ontology annotations
Aspect: biological process
Evidence codes: IEA electronic annotation

Genes annotated directly: involved in, IEA (17):
- A0A8V0X6Q3
- AGPAT1 (1-acylglycerol-3-phosphate O-acyltransferase 1)
- AGPAT2 (1-acylglycerol-3-phosphate O-acyltransferase 2)
- CEPT1 (choline/ethanolamine phosphotransferase 1)
- CHPT1 (choline phosphotransferase 1)
- CRLS1 (cardiolipin synthase 1)
- GPAM (glycerol-3-phosphate acyltransferase, mitochondrial)
- ISYNA1 (inositol-3-phosphate synthase 1)
- LOC100859906 (CDP-diacylglycerol--serine O-phosphatidyltransferase-like)
- LPCAT1 (lysophosphatidylcholine acyltransferase 1)
- PIP5K1A (phosphatidylinositol-4-phosphate 5-kinase type 1 alpha)
- PISD (phosphatidylserine decarboxylase)
- PLD6 (phospholipase D family member 6)
- PRR29 (proline rich 29)
- SELENOI (selenoprotein I)
- SELENOI2 (selenoprotein I 2)
- TATDN3 (TatD DNase domain containing 3)

Further genes annotated to more specific terms (123):
PI4K2A, PIK3CB, PIGU, PIK3C2G, PCYT1B, INPP4A, EFR3B, PTDSS1, CWH43, KDSR, CDS2, CERT1, LCAT, CERS1, GGPS1, PCYT1A, IP6K1, PIK3C2B, MTMR3, LIPI, PIK3R4, PIGM, PIP4K2C, DOLK, PIGG,
ETNK2, DGKQ, PGAP2, ARV1, IMPA2, PIGL, MTMR4, DHDDS, LCLAT1, PIGZ, PIK3C2A, SGMS1, PIK3CA, SGMS2, PTDSS2, MPPE1, TAMM41, PIGN, PIGP, FAR1, UVRAG, PI4KA, ATG14, HDHD5, VAC14,
INPP4B, PIGB, DGKB, APOA1, IP6K3, DGKH, PCYT2, DGKG, HDHD5L, FAM126A, GPAT4, CDS1, IMPA1, SMG1, SRD5A3, SPTLC1, PI4KB, DPM1, TTC7A, ITPKC, HMGCS1, PIGF, DGKA, PIGC, ABHD8,
PIP4K2A, MVD, DPM2, PGAP3, PEMT, PLD1, PIGY, DHRSX, PIGH, MVK, ATM, FIG4, PMVK, PGAP4, OSBP, DGKI, PIGV, PIGW, PIGQ, CHKA, GPAT3, PIK3CD, PIGX, LPCAT3, DGKE,
DGKZ, ABHD4, GPAT2, FDPS, PIK3CG, PIGO, DGKD, PLA2G4A, IP6K2, PIP5K1B, PI4K2B, PGS1, NUS1, BECN1, PTPMT1, SLC30A5, PIGA, ETNK1, DGKK, ITPKA, PITPNM2, LIPH, PIK3C3

GO term: phospholipid biosynthetic process
The chemical reactions and pathways resulting in the formation of a phospholipid, a lipid containing phosphoric acid as a mono- or diester.
Identifier: GO:0008654
Synonyms: phospholipid anabolism; phospholipid biosynthesis; phospholipid formation; phospholipid synthesis
Parent terms: is a phospholipid metabolic process; is a lipid biosynthetic process; is a organophosphate biosynthetic process
Child terms with annotated genes: dolichyl diphosphate biosynthetic process (2); sphingomyelin biosynthetic process (7); isopentenyl diphosphate biosynthetic process (4); geranyl diphosphate biosynthetic process (1); geranylgeranyl diphosphate biosynthetic process (4); dolichyl monophosphate biosynthetic process (7); trans, trans-farnesyl diphosphate biosynthetic process (1); glycerophospholipid biosynthetic process (115); dolichol phosphate mannose biosynthetic process (2)
